Organism: Homo sapiens
Source: Harmonizome dataset GO Biological Process Annotations 2023
Set type: biological process
Association: gene-biological process associations from curated gene annotations
Measurement: association by literature curation

Genes (43):
- PRPF19 (pre-mRNA processing factor 19)
- H2AX (H2A.X variant histone)
- CLSPN (claspin)
- CDC45 (cell division cycle 45)
- ATM (ATM serine/threonine kinase)
- TIPIN (TIMELESS interacting protein)
- NBN (nibrin)
- CDC5L (cell division cycle 5 like)
- FBXO6 (F-box protein 6)
- DOT1L (DOT1 like histone lysine methyltransferase)
- PARP9 (poly(ADP-ribose) polymerase family member 9)
- RAD17 (RAD17 checkpoint clamp loader component)
- SETMAR (SET and mariner transposase domain methyltransferase)
- CDC6 (cell division cycle 6)
- RAD9B (RAD9 checkpoint clamp component B)
- TP53BP1 (tumor protein p53 binding protein 1)
- RPA4 (replication protein A4)
- DTX3L (deltex E3 ubiquitin ligase 3L)
- RAD9A (RAD9 checkpoint clamp component A)
- RHNO1 (RAD9-HUS1-RAD1 interacting nuclear orphan 1)
- ERCC4 (ERCC excision repair 4, endonuclease catalytic subunit)
- DONSON (DNA replication fork stabilization factor DONSON)
- DNA2 (DNA replication helicase/nuclease 2)
- INTS7 (integrator complex subunit 7)
- HINFP (histone H4 transcription factor)
- MRPL36 (mitochondrial ribosomal protein L36)
- MAP3K20 (mitogen-activated protein kinase kinase kinase 20)
- CEP63 (centrosomal protein 63)
- ERCC6 (ERCC excision repair 6, chromatin remodeling factor)
- E2F1 (E2F transcription factor 1)
- HUS1 (HUS1 checkpoint clamp component)
- USP28 (ubiquitin specific peptidase 28)
- UFL1 (UFM1 specific ligase 1)
- TIMELESS (timeless circadian regulator)
- ATRIP (ATR interacting protein)
- CAMSAP3 (calmodulin regulated spectrin associated protein family member 3)
- TIPRL (TOR signaling pathway regulator)
- HUS1B (HUS1 checkpoint clamp component B)
- CLOCK (clock circadian regulator)
- CHEK2 (checkpoint kinase 2)
- ATR (ATR checkpoint kinase)
- CDT1 (chromatin licensing and DNA replication factor 1)
- CHEK1 (checkpoint kinase 1)

Gene list: DNA integrity checkpoint signaling
A cell cycle process that controls cell cycle progression in response to changes in DNA structure by monitoring the integrity of the DNA. The DNA integrity checkpoint begins with detection of DNA damage, defects in DNA structure or DNA replication, and progresses through signal transduction and ends with cell cycle effector processes. (Gene Ontology, GO_0031570)
Link: http://amigo.geneontology.org/amigo/term/GO_0031570
